Compound: Des-AA5-[D-Trp8]SRIF
Species: Homo sapiens
Database: Probes & Drugs

Targets (5):
- SSTR1 (somatostatin receptor 1): biochemical pActivity 9.01
- SSTR5 (somatostatin receptor 5): biochemical pActivity 8.3
- SSTR4 (somatostatin receptor 4): biochemical pActivity 8.77
- SSTR3 (somatostatin receptor 3): biochemical pActivity 8.47
- SSTR2 (somatostatin receptor 2): biochemical pActivity 7.37
